# angiotensin receptor binding

Organism: Homo sapiens
Source: Harmonizome dataset GO Molecular Function Annotations 2015
Set type: molecular function

Interacting selectively and non-covalently with an angiotensin receptor. (Gene Ontology, GO_0031701)

Genes (11):
- AGT (angiotensinogen)
- ARAP1 (ArfGAP with RhoGAP domain, ankyrin repeat and PH domain 1)
- ARRB1 (arrestin beta 1)
- ARRB2 (arrestin beta 2)
- BDKRB2 (bradykinin receptor B2)
- EDNRB (endothelin receptor type B)
- GNA13 (G protein subunit alpha 13)
- GNB1 (G protein subunit beta 1)
- GNG3 (G protein subunit gamma 3)
- JAK2 (Janus kinase 2)
- TYK2 (tyrosine kinase 2)

Link: http://amigo.geneontology.org/amigo/term/GO:0031701
